Organism: Candida tropicalis MYA-3404
Source: Gene Ontology annotations
Aspect: biological process
Evidence codes: IEA electronic annotation

Genes annotated directly (1):
- GAL1 (galactokinase): acts upstream of or within, IEA

GO term: carbohydrate phosphorylation
The process of introducing a phosphate group into a carbohydrate, any organic compound based on the general formula Cx(H2O)y.
Identifier: GO:0046835
Parent terms: is a carbohydrate metabolic process; is a phosphorylation
